Organism: Xenopus tropicalis
Source: Gene Ontology annotations
Aspect: biological process
Evidence codes: IBA biological aspect of ancestor; ISS sequence or structural similarity

Genes annotated directly (4):
- dazl (deleted in azoospermia-like): involved in, IBA
- elavl1 (ELAV like RNA binding protein 1): acts upstream of or within, ISS
- elavl4 (ELAV like neuron-specific RNA binding protein 4): involved in, IBA
- nucleolin (nucleolin multifunctional protein): involved in, IBA

GO term: 3'-UTR-mediated mRNA stabilization
An mRNA stabilization process in which one or more RNA-binding proteins associate with the 3'-untranslated region (UTR) of an mRNA.
Identifier: GO:0070935
Synonyms: 3'-untranslated region-mediated mRNA stabilization
Parent terms: is a mRNA stabilization
